microRNA set: ATAC complex (GO:0140672)
Species: Homo sapiens
Database: miEAA, GO Annotations indirect mature

microRNAs (288):
hsa-miR-137-3p, hsa-miR-6511a-5p, hsa-miR-6071, hsa-miR-6768-3p, hsa-miR-548aw, hsa-miR-4753-3p, hsa-miR-2392, hsa-miR-7-5p, hsa-miR-1-3p, hsa-miR-136-5p, hsa-miR-4709-3p, hsa-miR-6792-3p, hsa-miR-4659b-3p, hsa-miR-3680-3p, hsa-miR-1468-3p, hsa-miR-363-5p, hsa-miR-548n, hsa-miR-3605-5p, hsa-miR-331-3p, hsa-miR-181b-5p, hsa-miR-15a-5p, hsa-miR-4759, hsa-miR-93-5p, hsa-miR-873-3p, hsa-miR-4635,
hsa-miR-5690, hsa-miR-6888-5p, hsa-miR-548t-3p, hsa-miR-520d-5p, hsa-miR-875-5p, hsa-miR-6731-5p, hsa-miR-299-5p, hsa-miR-548ap-5p, hsa-miR-942-5p, hsa-miR-20a-3p, hsa-miR-8083, hsa-miR-384, hsa-miR-6733-5p, hsa-miR-513c-5p, hsa-miR-302f, hsa-miR-25-3p, hsa-miR-548z, hsa-miR-10a-5p, hsa-miR-6833-3p, hsa-miR-92b-3p, hsa-miR-4691-5p, hsa-miR-4676-3p, hsa-miR-5688, hsa-miR-548aj-5p, hsa-miR-5571-3p,
hsa-miR-376a-5p, hsa-miR-34b-5p, hsa-miR-183-5p, hsa-miR-4769-3p, hsa-miR-6865-3p, hsa-miR-548aa, hsa-miR-8085, hsa-miR-125b-2-3p, hsa-miR-548ak, hsa-miR-127-5p, hsa-miR-4311, hsa-miR-5589-3p, hsa-miR-548d-3p, hsa-miR-511-5p, hsa-miR-548ap-3p, hsa-miR-548g-5p, hsa-miR-4711-3p, hsa-miR-548ar-5p, hsa-miR-6808-5p, hsa-miR-4324, hsa-miR-4756-3p, hsa-miR-8069, hsa-miR-6893-5p, hsa-miR-548j-5p, hsa-miR-6873-3p,
hsa-miR-4325, hsa-miR-6828-3p, hsa-miR-499b-3p, hsa-miR-4524a-5p, hsa-miR-4727-5p, hsa-miR-153-5p, hsa-miR-181a-5p, hsa-miR-26b-5p, hsa-miR-3127-3p, hsa-miR-4668-5p, hsa-miR-450b-5p, hsa-miR-4327, hsa-miR-424-5p, hsa-miR-590-3p, hsa-miR-6507-5p, hsa-miR-26a-5p, hsa-miR-32-5p, hsa-miR-545-3p, hsa-miR-15b-5p, hsa-miR-544b, hsa-miR-495-3p, hsa-miR-548am-5p, hsa-miR-485-5p, hsa-miR-497-3p, hsa-miR-513b-5p,
hsa-miR-335-3p, hsa-miR-557, hsa-miR-548o-5p, hsa-miR-450a-1-3p, hsa-miR-515-5p, hsa-miR-3169, hsa-miR-548ab, hsa-miR-2682-5p, hsa-miR-1236-3p, hsa-miR-573, hsa-miR-3664-3p, hsa-miR-4760-5p, hsa-miR-548h-5p, hsa-miR-519e-5p, hsa-miR-25-5p, hsa-miR-497-5p, hsa-miR-892c-3p, hsa-miR-92a-3p, hsa-miR-4425, hsa-miR-431-5p, hsa-miR-4524b-5p, hsa-miR-7703, hsa-miR-629-3p, hsa-miR-548az-5p, hsa-miR-548c-5p,
hsa-miR-3914, hsa-miR-154-3p, hsa-let-7b-5p, hsa-miR-186-5p, hsa-miR-3153, hsa-miR-579-3p, hsa-miR-548i, hsa-miR-6830-3p, hsa-miR-548ae-5p, hsa-miR-548b-5p, hsa-miR-17-5p, hsa-miR-4799-5p, hsa-miR-599, hsa-miR-4457, hsa-miR-513a-5p, hsa-miR-512-5p, hsa-miR-19b-3p, hsa-miR-4753-5p, hsa-miR-3121-5p, hsa-miR-548w, hsa-miR-6817-3p, hsa-miR-320a-3p, hsa-miR-501-5p, hsa-miR-1910-3p, hsa-miR-18a-3p,
hsa-miR-6809-3p, hsa-miR-3616-5p, hsa-miR-6866-3p, hsa-miR-3145-3p, hsa-miR-3929, hsa-miR-548a-5p, hsa-miR-548h-3p, hsa-miR-524-5p, hsa-miR-1200, hsa-miR-4758-3p, hsa-miR-6817-5p, hsa-miR-6838-5p, hsa-miR-4739, hsa-miR-940, hsa-miR-1247-3p, hsa-miR-4756-5p, hsa-miR-1321, hsa-miR-6756-3p, hsa-miR-3165, hsa-miR-3117-3p, hsa-miR-5696, hsa-miR-153-3p, hsa-miR-375-3p, hsa-miR-548aq-5p, hsa-miR-3162-5p,
hsa-miR-548y, hsa-miR-548bb-5p, hsa-miR-1305, hsa-miR-143-3p, hsa-miR-4716-5p, hsa-miR-2909, hsa-miR-6760-5p, hsa-miR-205-5p, hsa-miR-892b, hsa-miR-615-3p, hsa-miR-583, hsa-miR-3671, hsa-miR-3120-3p, hsa-miR-4666b, hsa-miR-510-5p, hsa-miR-4683, hsa-miR-7158-5p, hsa-miR-4715-5p, hsa-miR-5011-3p, hsa-miR-449c-5p, hsa-miR-548x-5p, hsa-miR-6875-3p, hsa-miR-548au-3p, hsa-miR-4704-3p, hsa-miR-548d-5p,
hsa-miR-548t-5p, hsa-miR-503-5p, hsa-miR-4495, hsa-miR-7160-5p, hsa-miR-124-3p, hsa-miR-378a-5p, hsa-miR-548bb-3p, hsa-miR-34a-5p, hsa-miR-548f-5p, hsa-miR-3189-5p, hsa-miR-548as-5p, hsa-miR-7110-3p, hsa-miR-1276, hsa-miR-607, hsa-miR-548ay-5p, hsa-miR-1226-5p, hsa-miR-4659a-3p, hsa-miR-219a-2-3p, hsa-miR-1295b-3p, hsa-miR-16-5p, hsa-miR-8061, hsa-miR-100-5p, hsa-miR-767-3p, hsa-miR-6745, hsa-miR-345-5p,
hsa-miR-5571-5p, hsa-miR-3182, hsa-miR-4649-3p, hsa-miR-1827, hsa-miR-340-5p, hsa-miR-4478, hsa-miR-665, hsa-miR-4686, hsa-miR-411-5p, hsa-miR-6780a-3p, hsa-miR-3909, hsa-miR-548ac, hsa-miR-4684-5p, hsa-miR-1250-3p, hsa-miR-499a-3p, hsa-miR-4793-5p, hsa-miR-6884-5p, hsa-miR-646, hsa-miR-487a-3p, hsa-miR-5192, hsa-miR-7975, hsa-miR-452-5p, hsa-miR-140-3p, hsa-miR-6739-5p, hsa-miR-8080,
hsa-miR-484, hsa-miR-219b-3p, hsa-miR-19a-3p, hsa-miR-507, hsa-miR-30c-5p, hsa-miR-4670-3p, hsa-miR-142-3p, hsa-miR-4722-5p, hsa-miR-107, hsa-miR-4259, hsa-miR-7111-3p, hsa-miR-195-5p, hsa-miR-4529-5p, hsa-miR-6515-3p, hsa-miR-192-5p, hsa-miR-4768-5p, hsa-miR-6832-5p, hsa-miR-4695-5p, hsa-miR-559, hsa-miR-6852-3p, hsa-miR-215-5p, hsa-miR-145-3p, hsa-miR-106b-5p, hsa-miR-548au-5p, hsa-miR-541-5p,
hsa-miR-4274, hsa-miR-4768-3p, hsa-miR-5699-5p, hsa-miR-188-5p, hsa-miR-197-3p, hsa-miR-103a-3p, hsa-miR-548ad-5p, hsa-miR-664b-3p, hsa-miR-539-5p, hsa-miR-4433a-3p, hsa-miR-3185, hsa-miR-5196-3p, hsa-miR-155-5p
